Organism: Macaca mulatta
Source: Gene Ontology annotations
Aspect: biological process
Evidence codes: IBA biological aspect of ancestor; IEA electronic annotation

Genes annotated directly (2):
- MYOG (myogenin): involved in, IEA
- PLEKHO1 (pleckstrin homology domain containing O1): involved in, IBA

Further genes annotated to more specific terms (8):
TMEM182, ADGRB1, EHD2, EHD1, CD53, MYOD1, CFLAR, SCGB3A1

GO term: regulation of myoblast fusion
Any process that modulates the frequency, rate or extent of myoblast fusion.
Identifier: GO:1901739
Parent terms: is a regulation of syncytium formation by plasma membrane fusion
Regulates: regulates myoblast fusion
Child terms with annotated genes: negative regulation of myoblast fusion (2); positive regulation of myoblast fusion (6)
